regulation of timing of anagen
Rattus norvegicus, Gene Ontology annotations

Any process that modulates the frequency, rate or extent of timing of anagen, the growth phase of the hair cycle.

Identifier: GO:0051884
Parent terms: is a regulation of hair follicle maturation
Regulates: regulates anagen
Child terms with annotated genes: positive regulation of timing of anagen (2); negative regulation of timing of anagen (1)
Aspect: biological process
Evidence codes: ISO sequence orthology

Genes annotated directly (1):
- Ctnnb1 (catenin beta 1): involved in, ISO

Further genes annotated to more specific terms (3):
Wnt10b, Fermt1, Wnt5a
